Disease: Synovial osteochondromatosis
Species: Homo sapiens
Database: DisGeNET, all sources
UMLS: C0029427
Class: Disease or Syndrome

Score below 0.1, mostly text-mined (18):
- ACVR2A (activin A receptor type 2A)
- FN1 (fibronectin 1)
- FOS (Fos proto-oncogene, AP-1 transcription factor subunit)
- FOSB (FosB proto-oncogene, AP-1 transcription factor subunit)
- GLI1 (GLI family zinc finger 1)
- GLI3 (GLI family zinc finger 3)
- GRM1 (glutamate metabotropic receptor 1)
- H3-3A (H3.3 histone A)
- H3-3B (H3.3 histone B)
- IGF1 (insulin like growth factor 1)
- KMT2A (lysine methyltransferase 2A)
- PTCH1 (patched 1)
- TGFB3 (transforming growth factor beta 3)
- TNF (tumor necrosis factor)
- VEGFA (vascular endothelial growth factor A)
- USP6 (ubiquitin specific peptidase 6)
- BCOR (BCL6 corepressor)
- DERL1 (derlin 1)
